Organism: Xenopus laevis
Source: Alliance of Genome Resources disease annotations
Evidence codes: IEA electronic annotation

Associated genes (2):
- ift74.L (intraflagellar transport 74 L homeolog): implicated via orthology, IEA based on IFT74 (Hsa)
- ift74.S (intraflagellar transport 74 S homeolog): implicated via orthology, IEA based on IFT74 (Hsa)

Disease: spermatogenic failure 58
A spermatogenic failure characterized by multiple morphologic abnormalities of the flagella and immotile or severely reduced progressive motility of sperm that has material basis in homozygous or compound heterozygous mutation in the IFT74 gene on chromosome 9p21.2.
Identifier: DOID:0112352
Synonyms: MMAF; MULTIPLE MORPHOLOGICAL ANOMALIES OF SPERM FLAGELLA; SPGF58
Parent terms: is a autosomal recessive disease; is a spermatogenic failure
